NONMMUG026972
Mus musculus, miEAA, NPInter mature

microRNAs (5):
- mmu-miR-3473a
- mmu-miR-196b-5p
- mmu-miR-185-5p
- mmu-miR-196a-5p
- mmu-miR-882
